ZBED5 (zinc finger BED-type containing 5)
Homo sapiens, ChEA3 tissue library, liver

Content: genes co-expressed with the factor in samples of this tissue

Co-expressed genes (300):
BBS12, CSNK1A1, MOB1A, IQUB, MAP4K5, TMOD3, FAM187A, CDK2AP1, MTRF1L, NPPA, DUSP19, BBOF1, KLRA1P, ZMYM4, IDS, MYO1H, XXBAC-BPG32J3.20, EDRF1, SYT16, UPK1A, DNAAF19, ZNF260, CREB1, RP11-726G1.1, BICD1,
NBDY, SEPTIN7, CCDC148, OBI1, TMEM167A, BRD3OS, TMEM67, HTR2A, ILK, ZNF718, LSM1, NAP1L1, SMG1P2, STK4, CEP41, PAIP2, FAM187B2P, MTPN, ZNF267, LRRC37A6P, GNPDA2, CSNK1G1, ARMCX3, DNAAF4, TZMP1,
TCTN2, ZFP90, CDC14A, ENPP7P10, VPS8, AC093616.4, SLX4, RP11-632K20.2, STAM, LCORL, FBXL13, PIK3C3, LY6G6E, TPTEP1, MTMR2, LRRC8B, USP3, INKA2, ZNF778, ZNF286B, MED17, PRKG1, KIF27, SEPTIN2, ADGRE1,
ZNF876P, PRICKLE1, Z97634.3, PIGB, NCBP2L, OGFRL1, CEP135, CTTNBP2NL, ZNF154, LASP1NB, SNAP23, UBE2Q2P2, DNAL1, MTURN, RAB40A, FAM149B1, ARMH4, ARHGAP11B, ASXL3, RP11-58E21.1, UBE2L3, CLHC1, ZNF322, ZCCHC17, ZDHHC20,
PTMAP5, TMC3, ADAT1, DRAM1, TRGV3, ZNF605, STXBP3, MINDY2, ZC3H6, PHTF2, TEX9, PPP1R2P1, ZC3H12B, ZNF529, CD99P1, ENDOD1, P2RY1, HDAC9, PABPC5, PTMAP2, ZNF708, RCAN3, MITF, ARMCX6, TMEM231,
SLC24A3, NUTF2, LRRC37B, CH17-472G23.2, ZBTB35, PARG, MAX, SLC25A51, PCNP, MEIS1, AASDHPPT, KCNIP2, TPTE2P1, RP11-275F13.3, GALNT7, TMF1, ACER3, CASP8AP2, KIF9, RBBP4, HACD4, ZNF512, PLEKHA2, WHAMMP3, ENPP7P8,
ROCK1, CCDC18, RPS4XP16, ZNF701, AC093642.5, FHL1, C3orf38, RP11-849H4.2, FSIP1, PPP1R2, PCDHGA1, EIF4ENIF1, QTMAN, XKR5, KIF2A, PRDM4, HMGN4, PPP1CB, STPG4, USP49, PARGP1, NSD3, LRRC37A15P, PRR4, KIFAP3,
RRN3P2, NBPF7P, FAM13B, BCLAF3, DNAI4, ZNF845, GPN1, ZNF525, NBEA, FAM53C, H1-12P, ALG1L2, TPTE2P6, RP11-206L10.8, UBE2Q2P1, RPL23AP53, LMLN, RNF24, ZNF969P, LINC00680, CAPZA1, SANBR, VCL, ERCC8, SHOC2,
C3orf86P, ZCCHC7, ZNF816, DNAJB14, SUGT1P3, AL078584.1, NPHP1, ZMYM5, RP11-113D6.10, OXTR, MLLT3, FAM110A, RPL23AP87, CHMP3, ABRAXAS1, LRRC37A17P, TTC5, SLC35G2, TSTD3P, COL19A1, TRIM40, YWHAZ, ZNF286A, RNF2, ZNF518A,
ATCAY, DYRK2, ERV3-1, PCED1B, RGS9, ENDOU, SKAP2, SENP1, SEPTIN7P6, ALG10, RP11-335G20.7, SETMAR, LRRC37A4P, C18orf54, ZNF28, DTWD1, PRIM2, IFT38, UIMC1, TRIM58, GLYATL1P1, SUGT1P1, MBNL1, AC025335.1, CCT6A3P,
METTL6, AP4B1, USP33, IRAG2, CCSAP, RP13-512J5.1, EIF4G3, ZNF137P, POC1B, PIP4P2, WHR1B, ZNF549, CTD-2649C14.1, SSPN, TXNL4B, GAN, CDYL, GSTM5, HMGB1, PDPR, MED27, LAT, ZNF487, DCP1A, LRRC37A16P,
HOXA1, AC090958.5, TTBK2, ADAM21, STXBP5, PLEKHO1, LRRC49, AC241377.1, ZSCAN5A, PRDM5, FTH1P8, CSPG4P10, CTDSPL2, EIF2B2, ODF2, IL36RN, CCDC157, LIAT1, KIAA0513, TECPR2, SCLT1, METTL21EP, ARK2N, SH3TC2, ZNF22
